CASP10
Homo sapiens, miEAA, NPInter mature

microRNAs (9):
hsa-miR-146b-3p hsa-miR-18a-3p hsa-miR-194-5p hsa-miR-218-1-3p hsa-miR-22-3p hsa-miR-425-3p hsa-miR-486-3p hsa-miR-603 hsa-miR-920
